tyrosinemia type III
Homo sapiens, Rat Genome Database disease ontology annotations

A tyrosinemia that has material basis in deficiency of 4-hydroxyphenylpyruvate dioxygenase disrupting the break down of tyrosine.

Identifier: DOID:0050727
Synonyms: 4 hydroxyphenol pyruvic acid oxidase deficiency disease; 4-hydroxyphenylpyruvate dioxygenase deficiencies; 4-hydroxyphenylpyruvate dioxygenase deficiency; 4 hydroxyphenylpyruvate dioxygenase deficiency disease; 4-hydroxyphenylpyruvic acid oxidase deficiency; hereditary tyrosinemia, type III
Parent terms: is a tyrosinemia
Evidence codes: IAGP association of genotype and phenotype; ISS sequence or structural similarity

Genes annotated directly (1):
- HPD (4-hydroxyphenylpyruvate dioxygenase): IAGP from ClinVar; IAGP from OMIM; IAGP from ClinVar PMID:10942115; 3 more
